Organism: Homo sapiens
Source: Harmonizome dataset HPO Gene-Disease Associations
Set type: phenotype
Association: gene-phenotype associations by mapping disease genes to disease phenotypes
Measurement: association by data aggregation

Genes (377):
A2ML1, ABCA12, ABCA5, ABCC9, ABHD5, ACVR1, ADA, ADAMTS2, AGPAT2, AIP, AIRE, AKT1, ALAD, ALMS1, ALOX12B, ALOXE3, ALX1, ALX4, ANTXR1, APCDD1, APOE, AR, ARHGAP31, ARID1A, ARID1B,
ARL6, ARMC5, ARSB, ARX, ASL, ASXL1, ATP6V0A2, ATP7A, ATR, ATRIP, B3GALT6, B3GLCT, B4GALT7, BBIP1, BBS1, BBS10, BBS12, BBS2, BBS4, BBS5, BBS7, BBS9, BCS1L, BLM, BMP15,
BRAF, BSCL2, BTD, BTK, CANT1, CASR, CAV1, CAVIN1, CBS, CCBE1, CDH3, CDON, CDSN, CEP152, CEP290, CERS3, CHD7, CHMP1A, CHSY1, CLDN1, CLMP, COL11A1, COL3A1, COL7A1, COX10,
COX15, CPAP, CREBBP, CTC1, CTSC, CYP4F22, DCAF17, DCLRE1C, DKC1, DMPK, DOCK6, DSC3, DSG1, DSG4, DSP, EBP, ECM1, EDA, EDA2R, EDAR, EDARADD, EDN3, EDNRB, EHMT1, EOGT,
EPS8L3, ERCC6, ESCO2, EVC, EVC2, EXT1, FAM111B, FGF3, FGFR1, FGFR2, FIG4, FLII, FLNA, FMR1, FOS, FOXE1, FOXN1, FOXRED1, FRAS1, FREM1, FREM2, GABRD, GATA1, GHR, GJA1,
GJB2, GJB3, GJB4, GJB6, GLB1, GLI3, GNA11, GNE, GNPTAB, GNS, GRIP1, GUSB, H6PD, HDAC4, HDAC8, HFE, HGSNAT, HLA-DRA, HLCS, HMGA2, HOXC13, HPD, HPGD, HR, HRAS,
HSPG2, HTRA1, IDS, IDUA, IFT122, IFT27, IFT43, IKBKG, IL1RAPL1, IL2RG, IL7R, INSR, IRF6, JUP, KAT6B, KCNAB2, KCNJ8, KCTD1, KDM5C, KDM6A, KIFBP, KIT, KLLN, KMT2A, KMT2D,
KRAS, KRT10, KRT14, KRT16, KRT17, KRT6A, KRT6B, KRT71, KRT74, KRT81, KRT83, KRT85, KRT86, LAMA3, LAMB3, LAMC2, LEMD3, LIG4, LIPH, LIPN, LMNA, LMNB2, LPAR6, LRP5, LRPPRC,
LZTFL1, MAN2B1, MAP2K1, MAP2K2, MAP3K1, MBD5, MBTPS2, MC1R, MCCC2, MGAT2, MGP, MITF, MKKS, MKS1, MMP1, MMP14, MMP2, MT-CO1, MT-CO2, MT-CO3, MT-ND1, MT-ND4, MT-ND5, MT-ND6, MT-TF,
MT-TH, MT-TL1, MT-TQ, MT-TS1, MT-TS2, MT-TW, NAGLU, NBN, NDUFA10, NDUFA12, NDUFA2, NDUFA9, NDUFAF2, NDUFAF6, NDUFS3, NDUFS4, NDUFS7, NDUFS8, NECTIN1, NF1, NFIX, NFKB2, NHP2, NIPAL4, NIPBL,
NOP10, NOTCH1, NOTCH2, NPHP1, NRAS, NSDHL, NSUN2, NTRK1, OCRL, OFD1, PAH, PAPSS2, PAX3, PCNT, PEPD, PEX7, PHF6, PHF8, PHGDH, PIGL, PIK3CA, PIK3R1, PKP1, PLEC, PNPLA1,
PORCN, PPARG, PPP1R3A, PRDM16, PRKACA, PRKAR1A, PTEN, PTPN11, PTPN22, RAB18, RAB3GAP1, RAB3GAP2, RAD21, RAF1, RAG1, RAG2, RAI1, RBBP8, RBM28, RBPJ, RECQL4, RIPK4, RIT1, RMRP, RNU4ATAC,
ROR2, RPL21, RTEL1, SAT1, SATB2, SDCCAG8, SDHA, SDHB, SDHC, SDHD, SEC23A, SETBP1, SETD5, SGSH, SHOC2, SKI, SLC39A4, SLCO2A1, SLITRK1, SLURP1, SMARCA2, SMARCA4, SMARCB1, SMARCE1, SMC1A,
SMC3, SNAI2, SNRPE, SOS1, SOX10, SOX11, SOX18, SPINK5, SRCAP, SRD5A3, ST14, SUCLA2, SURF1, TBC1D20, TBX15, TBX3, TERC, TERT, TGM1, TINF2, TMCO1, TNFRSF1A, TNXB, TP63, TRAF6,
TRAPPC9, TRIM32, TRPS1, TRPV3, TTC8, TTI2, TWIST2, UBE2A, UBR1, UQCC2, UROD, UROS, USB1, VDR, WDPCP, WDR19, WDR35, WDR81, WNT10A, WNT4, WNT5A, WRAP53, WRN, XYLT1, ZBTB20,
ZIC2, ZMPSTE24

Set: abnormal hair quantity
An abnormal amount of hair. (Human Phenotype Ontology, HP_0011362)
Link: http://compbio.charite.de/hpoweb/showterm?id=HP:0011362
